Organism: Homo sapiens
Source: Human Protein Atlas

Genes (343):
- ABCA6: (cell type enhanced, 234.7 nCPM)
- ABCA8: (cell type enhanced, 966.6 nCPM)
- ABCA9: (group enriched, 419.5 nCPM)
- ABI3BP: (cell type enhanced, 364.3 nCPM)
- ACADL: (cell type enhanced, 164.1 nCPM)
- ACVR1C: (cell type enhanced, 82.3 nCPM)
- ADAM33: (cell type enhanced, 55.6 nCPM)
- ADAMTS12: (cell type enhanced, 179.0 nCPM)
- ADAMTS3: (cell type enhanced, 263.5 nCPM)
- ADAMTS5: (cell type enhanced, 109.7 nCPM)
- ADAMTS6 (ADAM metallopeptidase with thrombospondin type 1 motif 6): (cell type enhanced, 91.7 nCPM)
- ADAMTSL2: (cell type enhanced, 28.3 nCPM)
- ADAMTSL3: (cell type enhanced, 601.3 nCPM)
- ADAMTSL5: (cell type enhanced, 22.5 nCPM)
- ADCY3: (cell type enhanced, 110.9 nCPM)
- ADGRA2: (cell type enhanced, 84.1 nCPM)
- AEBP1 (AE binding protein 1): (cell type enhanced, 150.7 nCPM)
- AGTR1: (cell type enhanced, 149.2 nCPM)
- ALDH1A3: (cell type enhanced, 263.5 nCPM)
- ALX4: (cell type enhanced, 16.7 nCPM)
- ANGPTL1: (cell type enhanced, 575.1 nCPM)
- ANGPTL5 (angiopoietin like 5): (cell type enhanced, 27.5 nCPM)
- ANKDD1A: (cell type enhanced, 130.1 nCPM)
- APOD: (cell type enhanced, 1537.4 nCPM)
- APOE: (cell type enhanced, 2556.3 nCPM)
- ARHGAP10: (cell type enhanced, 859.0 nCPM)
- ARHGAP20: (cell type enhanced, 204.4 nCPM)
- ARX: (cell type enhanced, 250.4 nCPM)
- ASIP: (cell type enhanced, 40.1 nCPM)
- ASPA: (cell type enhanced, 112.6 nCPM)
- ATP10D: (cell type enhanced, 223.3 nCPM)
- B3GALT2: (cell type enhanced, 33.6 nCPM)
- BAIAP2L2: (cell type enhanced, 111.8 nCPM)
- BGN (biglycan): (cell type enhanced, 120.2 nCPM)
- BICC1: (cell type enhanced, 770.2 nCPM)
- BNC2: (cell type enhanced, 1048.9 nCPM)
- BOC: (cell type enhanced, 186.7 nCPM)
- C1orf54 (chromosome 1 open reading frame 54): (cell type enhanced, 106.3 nCPM)
- C1QTNF2: (cell type enhanced, 15.7 nCPM)
- C1QTNF7: (cell type enhanced, 46.9 nCPM)
- C1QTNF8: (cell type enhanced, 3.2 nCPM)
- C1S: (cell type enhanced, 1065.9 nCPM)
- C6: (cell type enhanced, 186.4 nCPM)
- C7: (cell type enhanced, 981.3 nCPM)
- CALD1 (caldesmon 1): (cell type enhanced, 2586.7 nCPM)
- CALHM2: (cell type enhanced, 24.7 nCPM)
- CAVIN1: (cell type enhanced, 266.7 nCPM)
- CBLN4: (cell type enhanced, 4.8 nCPM)
- CCDC102B: (cell type enhanced, 97.7 nCPM)
- CCDC192: (cell type enhanced, 84.6 nCPM)
- CCDC194: (cell type enhanced, 9.2 nCPM)
- CCDC8: (cell type enhanced, 54.4 nCPM)
- CCL26: (cell type enhanced, 10.8 nCPM)
- CCN5 (cellular communication network factor 5): (cell type enhanced, 312.9 nCPM)
- CD248: (cell type enhanced, 84.5 nCPM)
- CD300LG: (cell type enhanced, 12.8 nCPM)
- CD34: (cell type enhanced, 165.4 nCPM)
- CDCA7: (cell type enhanced, 92.6 nCPM)
- CFD: (group enriched, 1762.2 nCPM)
- CFH: (cell type enhanced, 57.2 nCPM)
- CHODL: (cell type enhanced, 103.7 nCPM)
- CILP: (cell type enhanced, 363.4 nCPM)
- CLEC3B: (cell type enhanced, 15.4 nCPM)
- CNPY4: (cell type enhanced, 27.9 nCPM)
- COL12A1: (cell type enhanced, 110.7 nCPM)
- COL15A1: (cell type enhanced, 712.1 nCPM)
- COL16A1: (cell type enhanced, 68.6 nCPM)
- COL1A1 (collagen type I alpha 1 chain): (cell type enhanced, 590.8 nCPM)
- COL1A2: (cell type enhanced, 1449.5 nCPM)
- COL3A1: (cell type enhanced, 422.3 nCPM)
- COL5A1: (cell type enhanced, 166.4 nCPM)
- COL5A2 (collagen type V alpha 2 chain): (cell type enhanced, 288.2 nCPM)
- COL6A1: (cell type enhanced, 402.7 nCPM)
- COL6A2: (group enriched, 746.7 nCPM)
- COL6A3: (cell type enhanced, 521.1 nCPM)
- COPZ2: (cell type enhanced, 41.1 nCPM)
- COX7A1: (cell type enhanced, 172.0 nCPM)
- CPAMD8: (cell type enhanced, 98.9 nCPM)
- CRISPLD2: (cell type enhanced, 542.3 nCPM)
- CTSK: (cell type enhanced, 93.6 nCPM)
- CYBRD1: (cell type enhanced, 252.2 nCPM)
- CYGB: (cell type enhanced, 102.3 nCPM)
- CYP1B1: (cell type enhanced, 170.6 nCPM)
- CYP26B1: (group enriched, 110.6 nCPM)
- CYP27C1: (cell type enhanced, 13.3 nCPM)
- DCDC2C: (cell type enhanced, 39.2 nCPM)
- DCN: (cell type enhanced, 5152.8 nCPM)
- DLC1: (cell type enhanced, 992.7 nCPM)
- DLK1: (group enriched, 1014.0 nCPM)
- DPT: (cell type enhanced, 103.5 nCPM)
- EBF1: (cell type enhanced, 2524.6 nCPM)
- ECM2: (cell type enhanced, 225.2 nCPM)
- EDNRA: (cell type enhanced, 127.0 nCPM)
- EGFLAM: (cell type enhanced, 161.1 nCPM)
- EHD2: (cell type enhanced, 94.2 nCPM)
- ELN: (cell type enhanced, 233.1 nCPM)
- EMILIN1: (cell type enhanced, 104.8 nCPM)
- ENG: (cell type enhanced, 764.5 nCPM)
- ENSG00000255439: (cell type enhanced, 7.5 nCPM)
- ENSG00000271254: (cell type enhanced, 40.4 nCPM)
- ENTPD2: (cell type enhanced, 204.1 nCPM)
- EVC2: (cell type enhanced, 56.6 nCPM)
- EXOC3L1: (cell type enhanced, 11.6 nCPM)
- F10: (cell type enhanced, 188.4 nCPM)
- FBLN2: (cell type enhanced, 193.7 nCPM)
- FBLN5: (group enriched, 705.7 nCPM)
- FBN1: (cell type enhanced, 670.7 nCPM)
- FBXL7: (cell type enhanced, 980.3 nCPM)
- FGD5: (cell type enhanced, 43.3 nCPM)
- FGF10 (fibroblast growth factor 10): (cell type enhanced, 71.4 nCPM)
- FGF7: (cell type enhanced, 108.0 nCPM)
- FGFR1: (cell type enhanced, 296.1 nCPM)
- FHL2 (four and a half LIM domains 2): (cell type enhanced, 746.3 nCPM)
- FIBIN: (cell type enhanced, 26.0 nCPM)
- FIGN: (cell type enhanced, 342.0 nCPM)
- FKBP10: (cell type enhanced, 63.2 nCPM)
- FKBP7: (cell type enhanced, 53.6 nCPM)
- FLRT2: (cell type enhanced, 1098.7 nCPM)
- FLT3LG: (cell type enhanced, 9.0 nCPM)
- FSTL1: (cell type enhanced, 353.1 nCPM)
- FXYD6: (cell type enhanced, 2.4 nCPM)
- FZD2: (cell type enhanced, 45.3 nCPM)
- GASK1A: (cell type enhanced, 25.2 nCPM)
- GATA4: (cell type enhanced, 8.9 nCPM)
- GGT5 (gamma-glutamyltransferase 5): (cell type enhanced, 37.9 nCPM)
- GLI1: (group enriched, 51.2 nCPM)
- GLI2: (cell type enhanced, 103.1 nCPM)
- GLP2R: (cell type enhanced, 8.8 nCPM)
- GLT8D2: (cell type enhanced, 98.0 nCPM)
- GNRH1: (cell type enhanced, 13.9 nCPM)
- GPR173: (cell type enhanced, 80.8 nCPM)
- GREB1L: (cell type enhanced, 756.0 nCPM)
- GSTM5: (cell type enhanced, 106.9 nCPM)
- HEYL: (cell type enhanced, 59.3 nCPM)
- HHIP: (group enriched, 360.6 nCPM)
- HIC1: (cell type enhanced, 63.9 nCPM)
- HIF3A: (cell type enhanced, 465.5 nCPM)
- HOXC8: (cell type enhanced, 1.2 nCPM)
- HOXD3: (cell type enhanced, 83.7 nCPM)
- HOXD8: (cell type enhanced, 39.4 nCPM)
- HOXD9: (cell type enhanced, 25.9 nCPM)
- HS3ST3A1: (cell type enhanced, 116.5 nCPM)
- HS6ST2: (cell type enhanced, 491.9 nCPM)
- HSF4: (cell type enhanced, 60.4 nCPM)
- HSPA12B: (cell type enhanced, 8.0 nCPM)
- HSPB6 (heat shock protein family B (small) member 6): (cell type enhanced, 254.2 nCPM)
- HTRA3: (cell type enhanced, 47.9 nCPM)
- IFITM1: (cell type enhanced, 177.0 nCPM)
- IFITM3: (cell type enhanced, 1398.5 nCPM)
- IGDCC4: (cell type enhanced, 58.6 nCPM)
- IGF1: (cell type enhanced, 1189.9 nCPM)
- IGF2: (cell type enhanced, 138.2 nCPM)
- IGFBP5: (cell type enhanced, 1574.6 nCPM)
- IGFBP6: (cell type enhanced, 720.9 nCPM)
- IGFBP7: (cell type enhanced, 8234.1 nCPM)
- IGFN1: (cell type enhanced, 47.1 nCPM)
- IL17RD: (cell type enhanced, 41.0 nCPM)
- IL1RAPL2: (cell type enhanced, 646.0 nCPM)
- INHBA (inhibin subunit beta A): (cell type enhanced, 225.4 nCPM)
- INSL3: (group enriched, 601.2 nCPM)
- INSYN2A: (cell type enhanced, 82.6 nCPM)
- IRAG1 (inositol 1,4,5-triphosphate receptor associated 1): (cell type enhanced, 30.6 nCPM)
- ITGA11: (cell type enhanced, 36.4 nCPM)
- ITGA9: (cell type enhanced, 433.5 nCPM)
- ITM2A: (cell type enhanced, 169.5 nCPM)
- KANK2: (cell type enhanced, 148.4 nCPM)
- KCNE4: (cell type enhanced, 41.2 nCPM)
- KCNIP1: (cell type enhanced, 319.2 nCPM)
- KCNIP3: (cell type enhanced, 45.0 nCPM)
- KCNMB1 (potassium calcium-activated channel subfamily M regulatory beta subunit 1): (cell type enhanced, 51.3 nCPM)
- KDM5D: (cell type enhanced, 84.5 nCPM)
- KLF8: (cell type enhanced, 78.4 nCPM)
- LAG3: (cell type enhanced, 38.6 nCPM)
- LAMA2: (cell type enhanced, 3129.3 nCPM)
- LAMA4: (cell type enhanced, 526.8 nCPM)
- LAMB2 (laminin subunit beta 2): (cell type enhanced, 161.2 nCPM)
- LAMC3: (group enriched, 300.6 nCPM)
- LCNL1: (cell type enhanced, 87.1 nCPM)
- LDB2: (cell type enhanced, 325.3 nCPM)
- LEFTY2: (cell type enhanced, 1.6 nCPM)
- LHFPL6: (cell type enhanced, 602.5 nCPM)
- LHX9: (group enriched, 137.2 nCPM)
- LIFR: (cell type enhanced, 331.8 nCPM)
- LMOD1: (cell type enhanced, 249.6 nCPM)
- LPAR1: (cell type enhanced, 190.4 nCPM)
- LPAR4: (cell type enhanced, 44.7 nCPM)
- LRFN5: (cell type enhanced, 154.0 nCPM)
- LRP1: (cell type enhanced, 345.4 nCPM)
- LRRC17: (cell type enhanced, 103.1 nCPM)
- LRRK1: (cell type enhanced, 199.5 nCPM)
- LRRN3: (cell type enhanced, 87.7 nCPM)
- LRRN4CL: (cell type enhanced, 23.1 nCPM)
- LSAMP: (cell type enhanced, 2509.1 nCPM)
- LTBP4: (cell type enhanced, 1219.9 nCPM)
- MAMDC2 (MAM domain containing 2): (cell type enhanced, 154.1 nCPM)
- MAMLD1: (cell type enhanced, 193.9 nCPM)
- MATN2: (cell type enhanced, 133.7 nCPM)
- MEOX2: (cell type enhanced, 120.7 nCPM)
- METAP1D (methionyl aminopeptidase type 1D, mitochondrial): (cell type enhanced, 89.1 nCPM)
- MGAT4C: (cell type enhanced, 253.6 nCPM)
- MINDY4B (MINDY family member 4B): (cell type enhanced, 1.6 nCPM)
- MMP2: (cell type enhanced, 343.4 nCPM)
- MMP23B: (cell type enhanced, 14.5 nCPM)
- MRC2: (cell type enhanced, 128.7 nCPM)
- MRGPRF: (cell type enhanced, 42.0 nCPM)
- MSC: (cell type enhanced, 28.0 nCPM)
- MUSK: (cell type enhanced, 140.8 nCPM)
- MXRA8: (cell type enhanced, 163.7 nCPM)
- NBL1: (cell type enhanced, 306.3 nCPM)
- NBPF3: (cell type enhanced, 44.8 nCPM)
- NCKAP5L: (cell type enhanced, 93.7 nCPM)
- NEGR1: (cell type enhanced, 2587.9 nCPM)
- NEURL1B: (cell type enhanced, 117.6 nCPM)
- NGF: (cell type enhanced, 111.9 nCPM)
- NGFR (nerve growth factor receptor): (cell type enhanced, 111.7 nCPM)
- NID1: (cell type enhanced, 272.4 nCPM)
- NISCH: (cell type enhanced, 169.2 nCPM)
- NOVA1: (cell type enhanced, 449.1 nCPM)
- NPIPA6: (cell type enhanced, 2.5 nCPM)
- NR2F1: (cell type enhanced, 134.0 nCPM)
- NR2F2: (cell type enhanced, 526.7 nCPM)
- NR5A1: (cell type enhanced, 25.4 nCPM)
- NRK: (cell type enhanced, 608.2 nCPM)
- NRXN2: (cell type enhanced, 57.9 nCPM)
- NTMT2: (cell type enhanced, 1.3 nCPM)
- NUMBL: (cell type enhanced, 60.5 nCPM)
- OGN: (cell type enhanced, 153.2 nCPM)
- OLFML1: (cell type enhanced, 35.5 nCPM)
- OLFML2B: (cell type enhanced, 29.5 nCPM)
- OMD: (cell type enhanced, 140.9 nCPM)
- OPRK1: (cell type enhanced, 5.5 nCPM)
- ORAI3: (cell type enhanced, 4.6 nCPM)
- OSR1: (cell type enhanced, 117.7 nCPM)
- OSR2: (cell type enhanced, 725.1 nCPM)
- P3H3: (cell type enhanced, 71.1 nCPM)
- PABPC5: (cell type enhanced, 7.8 nCPM)
- PALM: (cell type enhanced, 70.4 nCPM)
- PAPLN: (cell type enhanced, 86.5 nCPM)
- PCDH18: (cell type enhanced, 40.0 nCPM)
- PDGFRA (platelet derived growth factor receptor alpha): (group enriched, 301.5 nCPM)
- PDGFRB: (cell type enhanced, 238.3 nCPM)
- PDGFRL: (cell type enhanced, 76.2 nCPM)
- PDZRN4: (cell type enhanced, 913.7 nCPM)
- PENK: (cell type enhanced, 922.0 nCPM)
- PHLDB1: (cell type enhanced, 144.1 nCPM)
- PHYHD1: (cell type enhanced, 53.3 nCPM)
- PI16: (group enriched, 335.5 nCPM)
- PID1 (phosphotyrosine interaction domain containing 1): (cell type enhanced, 588.8 nCPM)
- PINLYP: (cell type enhanced, 26.9 nCPM)
- PKD1L2: (cell type enhanced, 42.0 nCPM)
- PKDCC: (cell type enhanced, 207.8 nCPM)
- PLA2G5: (cell type enhanced, 321.4 nCPM)
- PLAC1: (cell type enhanced, 9.4 nCPM)
- PLAC9: (cell type enhanced, 781.6 nCPM)
- PLAGL1: (cell type enhanced, 378.5 nCPM)
- PLEKHA4: (cell type enhanced, 65.9 nCPM)
- PLEKHF1: (cell type enhanced, 71.4 nCPM)
- PLK5: (cell type enhanced, 76.6 nCPM)
- PLPP3 (phospholipid phosphatase 3): (cell type enhanced, 598.7 nCPM)
- PLPP4: (cell type enhanced, 66.3 nCPM)
- PLXND1: (cell type enhanced, 64.0 nCPM)
- PODN: (cell type enhanced, 371.4 nCPM)
- PPP1R14A: (cell type enhanced, 257.1 nCPM)
- PRELP: (cell type enhanced, 90.7 nCPM)
- PROK1: (cell type enhanced, 193.6 nCPM)
- PRPS2: (cell type enhanced, 1809.4 nCPM)
- PRRX1: (cell type enhanced, 461.2 nCPM)
- PTCH1: (cell type enhanced, 386.2 nCPM)
- PTCH2: (group enriched, 1885.2 nCPM)
- PTCHD1: (cell type enhanced, 29.3 nCPM)
- PTGDS: (cell type enhanced, 23234.4 nCPM)
- PTGIS: (cell type enhanced, 77.5 nCPM)
- PWWP3B (PWWP domain containing 3B): (cell type enhanced, 113.4 nCPM)
- RAB3IL1: (cell type enhanced, 57.2 nCPM)
- RBMS3: (cell type enhanced, 650.4 nCPM)
- RGMA: (cell type enhanced, 198.9 nCPM)
- RGS22: (cell type enhanced, 432.6 nCPM)
- RHOBTB3: (cell type enhanced, 791.2 nCPM)
- RTL3: (cell type enhanced, 1.0 nCPM)
- RUNX1T1: (cell type enhanced, 387.0 nCPM)
- S100A13: (cell type enhanced, 510.7 nCPM)
- SCARA5: (cell type enhanced, 200.5 nCPM)
- SCARF2: (cell type enhanced, 30.7 nCPM)
- SCUBE1: (cell type enhanced, 21.0 nCPM)
- SEMA3D: (cell type enhanced, 253.1 nCPM)
- SERPINE1: (cell type enhanced, 323.6 nCPM)
- SERPINE2: (cell type enhanced, 344.9 nCPM)
- SERPING1: (cell type enhanced, 712.3 nCPM)
- SFRP1 (secreted frizzled related protein 1): (cell type enhanced, 478.6 nCPM)
- SH3PXD2B: (cell type enhanced, 320.4 nCPM)
- SLC22A3: (cell type enhanced, 208.6 nCPM)
- SLC35G1: (cell type enhanced, 34.4 nCPM)
- SLC6A11: (cell type enhanced, 33.5 nCPM)
- SLF2: (cell type enhanced, 263.9 nCPM)
- SLITRK4 (SLIT and NTRK like family member 4): (cell type enhanced, 64.4 nCPM)
- SMARCA1: (cell type enhanced, 241.4 nCPM)
- SMIM41: (cell type enhanced, 20.0 nCPM)
- SMO: (cell type enhanced, 39.5 nCPM)
- SMOC2: (cell type enhanced, 766.0 nCPM)
- SNAI2: (cell type enhanced, 47.8 nCPM)
- SNED1: (cell type enhanced, 1952.0 nCPM)
- SOD3: (cell type enhanced, 254.4 nCPM)
- SPDYE3: (cell type enhanced, 41.6 nCPM)
- SPRY1: (cell type enhanced, 474.8 nCPM)
- SPTBN1: (cell type enhanced, 934.1 nCPM)
- SRPX: (cell type enhanced, 80.4 nCPM)
- SSC5D: (cell type enhanced, 25.8 nCPM)
- SSPN: (cell type enhanced, 139.7 nCPM)
- SYTL4: (cell type enhanced, 200.7 nCPM)
- TCEAL1: (cell type enhanced, 243.8 nCPM)
- TCEAL4: (cell type enhanced, 1163.7 nCPM)
- TCF21: (cell type enhanced, 75.2 nCPM)
- TCF23: (cell type enhanced, 11.9 nCPM)
- TGFB3: (cell type enhanced, 29.7 nCPM)
- TGFBR3: (cell type enhanced, 407.7 nCPM)
- THBD: (cell type enhanced, 129.0 nCPM)
- TIMP1: (cell type enhanced, 1234.6 nCPM)
- TIMP2 (TIMP metallopeptidase inhibitor 2): (cell type enhanced, 387.1 nCPM)
- TIMP3: (cell type enhanced, 1627.5 nCPM)
- TLL1: (cell type enhanced, 155.2 nCPM)
- TMEM100: (cell type enhanced, 30.7 nCPM)
- TMEM200B: (cell type enhanced, 12.9 nCPM)
- TNMD: (cell type enhanced, 11.0 nCPM)
- TNS1: (cell type enhanced, 400.9 nCPM)
- TNS2: (cell type enhanced, 194.9 nCPM)
- TRBC2: (cell type enhanced, 38.3 nCPM)
- TRHDE: (cell type enhanced, 213.2 nCPM)
- TRIB2: (cell type enhanced, 101.7 nCPM)
- TSHZ2: (cell type enhanced, 1861.9 nCPM)
- TSHZ3: (cell type enhanced, 133.7 nCPM)
- TSPAN4: (cell type enhanced, 129.3 nCPM)
- UNC5C: (cell type enhanced, 514.5 nCPM)
- VGLL3: (cell type enhanced, 268.6 nCPM)
- VIM: (cell type enhanced, 2915.5 nCPM)
- VIT (vitrin): (cell type enhanced, 267.5 nCPM)
- WFIKKN2: (cell type enhanced, 9.3 nCPM)
- WNT2B: (cell type enhanced, 83.2 nCPM)
- XAF1: (cell type enhanced, 87.4 nCPM)
- ZCCHC24: (cell type enhanced, 89.9 nCPM)
- ZFPM2: (cell type enhanced, 918.2 nCPM)
- ZFTA: (cell type enhanced, 19.4 nCPM)
- ZNF423: (cell type enhanced, 93.9 nCPM)
- ZNF765: (cell type enhanced, 79.3 nCPM)

Gene class: Elevated expression in Leydig cells (cell type)
